Organism: Homo sapiens
Source: Harmonizome dataset GO Biological Process Annotations 2023
Set type: biological process
Association: gene-biological process associations from curated gene annotations
Measurement: association by literature curation

Genes (133):
- CCM2 (CCM2 scaffold protein)
- CRIP1 (cysteine rich protein 1)
- TH (tyrosine hydroxylase)
- CDH5 (cadherin 5)
- TNNI3 (troponin I3, cardiac type)
- KAT2B (lysine acetyltransferase 2B)
- HAND1 (heart and neural crest derivatives expressed 1)
- FOXF1 (forkhead box F1)
- POU4F2 (POU class 4 homeobox 2)
- APLNR (apelin receptor)
- BMP2 (bone morphogenetic protein 2)
- SLC2A12 (solute carrier family 2 member 12)
- CACNA1C (calcium voltage-gated channel subunit alpha1 C)
- SRF (serum response factor)
- KDM6B (lysine demethylase 6B)
- EEF1AKMT4-ECE2 (EEF1AKMT4-ECE2 readthrough)
- FLT4 (fms related receptor tyrosine kinase 4)
- SOX9 (SRY-box transcription factor 9)
- SH3PXD2B (SH3 and PX domains 2B)
- PCSK5 (proprotein convertase subtilisin/kexin type 5)
- OXSR1 (oxidative stress responsive kinase 1)
- NOTCH4 (notch receptor 4)
- TSC2 (TSC complex subunit 2)
- HEY2 (hes related family bHLH transcription factor with YRPW motif 2)
- AKAP13 (A-kinase anchoring protein 13)
- SHH (sonic hedgehog signaling molecule)
- PLCE1 (phospholipase C epsilon 1)
- HEYL (hes related family bHLH transcription factor with YRPW motif like)
- FBN1 (fibrillin 1)
- ZFPM1 (zinc finger protein, FOG family member 1)
- POPDC1 (popeye domain cAMP effector 1)
- ACVRL1 (activin A receptor like type 1)
- WT1 (WT1 transcription factor)
- POLR2D (RNA polymerase II subunit D)
- ECE1 (endothelin converting enzyme 1)
- TGFB1 (transforming growth factor beta 1)
- CXADR (CXADR cell adhesion molecule)
- MKKS (MKKS centrosomal shuttling protein)
- PDLIM2 (PDZ and LIM domain 2)
- PTEN (phosphatase and tensin homolog)
- POU6F1 (POU class 6 homeobox 1)
- SMYD4 (SET and MYND domain containing 4)
- SOX17 (SRY-box transcription factor 17)
- MTHFD1 (methylenetetrahydrofolate dehydrogenase, cyclohydrolase and formyltetrahydrofolate synthetase 1)
- TGFBR2 (transforming growth factor beta receptor 2)
- LDB3 (LIM domain binding 3)
- ALPK3 (alpha kinase 3)
- POPDC3 (popeye domain cAMP effector 3)
- BORCS8-MEF2B (BORCS8-MEF2B readthrough)
- BORCS8 (BLOC-1 related complex subunit 8)
- TGFBR1 (transforming growth factor beta receptor 1)
- FN1 (fibronectin 1)
- MYL2 (myosin light chain 2)
- ACVR1 (activin A receptor type 1)
- DNAAF4 (dynein axonemal assembly factor 4)
- HAND2 (heart and neural crest derivatives expressed 2)
- NTRK3 (neurotrophic receptor tyrosine kinase 3)
- PDLIM7 (PDZ and LIM domain 7)
- UTY (ubiquitously transcribed tetratricopeptide repeat containing, Y-linked)
- PRICKLE4 (prickle planar cell polarity protein 4)
- KAT2A (lysine acetyltransferase 2A)
- TBX1 (T-box transcription factor 1)
- HEG1 (heart development protein with EGF like domains 1)
- PTPN11 (protein tyrosine phosphatase non-receptor type 11)
- SOX18 (SRY-box transcription factor 18)
- PKD2 (polycystin 2, transient receptor potential cation channel)
- CRIPTO (cripto, EGF-CFC family member)
- ZDHHC16 (zDHHC palmitoyltransferase 16)
- CASP8 (caspase 8)
- PDLIM4 (PDZ and LIM domain 4)
- SLC2A10 (solute carrier family 2 member 10)
- CRB2 (crumbs cell polarity complex component 2)
- GJA1 (gap junction protein alpha 1)
- CDKN1A (cyclin dependent kinase inhibitor 1A)
- BCOR (BCL6 corepressor)
- HDAC9 (histone deacetylase 9)
- HEY1 (hes related family bHLH transcription factor with YRPW motif 1)
- PKD1 (polycystin 1, transient receptor potential channel interacting)
- NCOA6 (nuclear receptor coactivator 6)
- PKP2 (plakophilin 2)
- FOXC1 (forkhead box C1)
- PDLIM3 (PDZ and LIM domain 3)
- TAB2 (TGF-beta activated kinase 1 (MAP3K7) binding protein 2)
- SRI (sorcin)
- PDGFB (platelet derived growth factor subunit B)
- NF1 (neurofibromin 1)
- ISL1 (ISL LIM homeobox 1)
- KDM6A (lysine demethylase 6A)
- SOX4 (SRY-box transcription factor 4)
- FGF12 (fibroblast growth factor 12)
- SMG9 (SMG9 nonsense mediated mRNA decay factor)
- FOXC2 (forkhead box C2)
- FLRT3 (fibronectin leucine rich transmembrane protein 3)
- ERBB4 (erb-b2 receptor tyrosine kinase 4)
- PHIP (PHIP subunit of CUL4-Ring ligase complex)
- PDLIM1 (PDZ and LIM domain 1)
- PDLIM5 (PDZ and LIM domain 5)
- TBX5 (T-box transcription factor 5)
- POPDC2 (popeye domain cAMP effector 2)
- ID2 (inhibitor of DNA binding 2)
- FOXL1 (forkhead box L1)
- DVL2 (dishevelled segment polarity protein 2)
- SALL1 (spalt like transcription factor 1)
- MIXL1 (Mix paired-like homeobox)
- DVL1 (dishevelled segment polarity protein 1)
- GLI2 (GLI family zinc finger 2)
- TAFAZZIN (tafazzin, phospholipid-lysophospholipid transacylase)
- CDKN1B (cyclin dependent kinase inhibitor 1B)
- STRA6 (signaling receptor and transporter of retinol STRA6)
- COL3A1 (collagen type III alpha 1 chain)
- FBXW7 (F-box and WD repeat domain containing 7)
- GJA5 (gap junction protein alpha 5)
- CACYBP (calcyclin binding protein)
- HSPG2 (heparan sulfate proteoglycan 2)
- RAMP2 (receptor activity modifying protein 2)
- APELA (apelin receptor early endogenous ligand)
- POU4F1 (POU class 4 homeobox 1)
- TEK (TEK receptor tyrosine kinase)
- NXN (nucleoredoxin)
- TCF25 (TCF25 ribosome quality control complex subunit)
- STK11 (serine/threonine kinase 11)
- MICAL2 (microtubule associated monooxygenase, calponin and LIM domain containing 2)
- DZIP1 (DAZ interacting zinc finger protein 1)
- CITED2 (Cbp/p300 interacting transactivator with ED-rich tail 2)
- TCF21 (transcription factor 21)
- MEF2C (myocyte enhancer factor 2C)
- PIK3CA (phosphatidylinositol-4,5-bisphosphate 3-kinase catalytic subunit alpha)
- NOTCH1 (notch receptor 1)
- ADAP2 (ArfGAP with dual PH domains 2)
- ZFPM2 (zinc finger protein, FOG family member 2)
- TGFB2 (transforming growth factor beta 2)
- ERBB3 (erb-b2 receptor tyrosine kinase 3)
- MEF2A (myocyte enhancer factor 2A)

Gene list: circulatory system development
Link: http://amigo.geneontology.org/amigo/term/GO_0072359
